# Breast_Bauer10_10genes

Organism: Homo sapiens
Source: GeneSigDB
Tissue: Breast
Study organism: Human
Platform: affy_U133Plus2
Source paper: PMID 20062080, Table21

Table 2. Genes down-regulated in CAF compared with NF Abbreviations: CAF  carcinoma-associated fibroblasts; NA  not annotated; NF  normal fibroblasts.

Genes (7):
AKR1C2 SLIT3 IL1R1 EMP1 GRTP1 PLPP3 KLF4
